arrhythmogenic right ventricular dysplasia 9
Xenopus tropicalis, Alliance of Genome Resources disease annotations

An arrhythmogenic right ventricular dysplasia that has material basis in heterozygous mutations in the PKP2 gene on chromosome 12p11.

Identifier: DOID:0110077
Synonyms: arrhythmogenic right ventricular cardiomyopathy 9; arrhythmogenic right ventricular cardiomyopathy, type 9; ARVC9; ARVD9; familial arrhythmogenic right ventricular dysplasia 9
Parent terms: is a arrhythmogenic right ventricular cardiomyopathy; is a autosomal dominant disease
Evidence codes: IEA electronic annotation

Associated genes (1):
- pkp2 (plakophilin 2): implicated via orthology, IEA based on PKP2 (Hsa)
